Organism: Homo sapiens
Source: Enrichr library KEA 2015
Set type: substrates of a kinase
Resource: http://amp.pharm.mssm.edu/Enrichr

Genes (23):
PIAS1, IKBKB, REL, RELB, IRS1, BBC3, NCOR2, CCND1, RELA, NCOA3, CREBBP, NFKB2, NFKBIA, FOXO3, NFKB1, NCOR1, CTNNB1, TAX1BP1, TRAF4, FOXA2, NFKBIB, ESR1, H3-3B

Gene set: CHUK
